Compound: U-74389G
Species: Homo sapiens
Database: Probes & Drugs

Targets (17):
- ALDH1A1 (aldehyde dehydrogenase 1 family member A1): biochemical pActivity 5.0
- BLM (BLM RecQ like helicase): biochemical pActivity 6.45
- CASP1 (caspase 1): biochemical pActivity 7.3
- CASP4 (caspase 4): biochemical pActivity 6.26
- CASP5 (caspase 5): biochemical pActivity 6.36
- FTL (ferritin light chain): biochemical pActivity 4.75
- GMNN (geminin DNA replication inhibitor): biochemical pActivity 4.8
- KDM4E (lysine demethylase 4E): biochemical pActivity 5.55
- KMT2A (lysine methyltransferase 2A): biochemical pActivity 5.3
- LMNA (lamin A/C): biochemical pActivity 4.95
- MAPT (microtubule associated protein tau): biochemical pActivity 4.9
- MEN1 (menin 1): biochemical pActivity 5.3
- NFO: biochemical pActivity 6.05
- NPSR1 (neuropeptide S receptor 1): biochemical pActivity 4.9
- PMP22 (peripheral myelin protein 22): biochemical pActivity 4.07
- PTPN11 (protein tyrosine phosphatase non-receptor type 11): biochemical pActivity 4.45
- RECQL (RecQ like helicase): biochemical pActivity 4.9
